Stenella coeruleoalba: curated Gene Ontology annotations
Source: UniProt-GOA
Evidence codes: ISS sequence or structural similarity

cellular response to zinc ion (biological process, GO:0071294)
- MT2 (Metallothionein-2): involved in, ISS

negative regulation of growth (biological process, GO:0045926)
- MT2: involved in, ISS

cytoplasm (cellular component, GO:0005737)
- MT2: located in, ISS

mitochondrial inner membrane (cellular component, GO:0005743)
- MT-CYB (Cytochrome b): located in, ISS

nucleus (cellular component, GO:0005634)
- MT2: located in, ISS

zinc ion binding (molecular function, GO:0008270)
- MT2: enables, ISS
